Disease: spermatogenic failure 35
Species: Xenopus tropicalis
Database: Alliance of Genome Resources disease annotations
Description: A spermatogenic failure characterized by multiple morphologic abnormalities of the flagella resulting in severely impaired sperm motility and infertility that has material basis in homozygous or compound heterozygous mutation in the QRICH2 gene on chromosome 17q25.1.
Identifier: DOID:0111914
Synonyms: QRICH2-RELATED CONDITION; SPGF35
Parent terms: is a autosomal recessive disease; is a spermatogenic failure
Evidence codes: IEA electronic annotation

Associated genes (1):
- qrich2 (glutamine rich 2): implicated via orthology, IEA based on QRICH2 (Hsa)
